GO term: rhodopsin metabolic process
Species: Mus musculus
Database: Gene Ontology annotations
Description: The chemical reactions and pathways involving rhodopsin, a brilliant purplish-red, light-sensitive visual pigment found in the rod cells of the retinas.
Identifier: GO:0046154
Synonyms: rhodopsin metabolism
Parent terms: is a protein metabolic process; is a eye pigment metabolic process
Aspect: biological process
Evidence codes: ISO sequence orthology

Genes annotated directly (1):
- Grk3 (G protein-coupled receptor kinase 3): involved in, ISO
